GO term: SWI/SNF complex
Species: Sus scrofa
Database: Gene Ontology annotations
Description: A SWI/SNF-type complex that contains 8 to 14 proteins, including both conserved (core) and nonconserved components; contains the ATPase product of the yeast SNF2 or mammalian SMARCA4/BAF190A/BRG1 gene, or an ortholog thereof.
Identifier: GO:0016514
Synonyms: SWI-SNF complex
Parent terms: is a SWI/SNF superfamily-type complex
Aspect: cellular component
Evidence codes: IBA biological aspect of ancestor; IEA electronic annotation

Genes annotated directly (3):
- ARID1B (AT-rich interaction domain 1B): part of, IEA; IBA
- ARID1A (AT-rich interaction domain 1A): part of, IEA; IBA
- PBRM1 (polybromo 1): part of, IBA

Genes annotated directly: part of, IEA (10):
- BCL7B (BAF chromatin remodeling complex subunit BCL7B)
- BCL11A (BCL11 transcription factor A)
- SS18 (SS18 subunit of BAF chromatin remodeling complex)
- SMARCA4 (SWI/SNF related, matrix associated, actin dependent regulator of chromatin, subfamily a, member 4)
- ARID2 (AT-rich interaction domain 2)
- BRD9 (bromodomain containing 9)
- SMARCB1 (SWI/SNF related, matrix associated, actin dependent regulator of chromatin, subfamily b, member 1)
- BCL7A (BAF chromatin remodeling complex subunit BCL7A)
- BCL7C (BAF chromatin remodeling complex subunit BCL7C)
- BCL11B (BCL11 transcription factor B)

Genes annotated directly: part of, IBA; IEA (8):
- ACTL6A (actin like 6A)
- BICRA (BRD4 interacting chromatin remodeling complex associated protein)
- SMARCC1 (SWI/SNF related, matrix associated, actin dependent regulator of chromatin subfamily c member 1)
- SMARCC2 (SWI/SNF related, matrix associated, actin dependent regulator of chromatin subfamily c member 2)
- SMARCD1 (SWI/SNF related, matrix associated, actin dependent regulator of chromatin, subfamily d, member 1)
- SMARCD2 (SWI/SNF related, matrix associated, actin dependent regulator of chromatin, subfamily d, member 2)
- SMARCD3 (SWI/SNF related, matrix associated, actin dependent regulator of chromatin, subfamily d, member 3)
- SMARCE1 (SWI/SNF related, matrix associated, actin dependent regulator of chromatin, subfamily e, member 1)
